Transcription factor: NR2F1 (nuclear receptor subfamily 2 group F member 1)
Species: Homo sapiens
Database: ChEA3 tissue library, osteoblast
Content: genes co-expressed with the factor in samples of this tissue

Co-expressed genes (300):
PTX3, TIMP4, HAND2, SERPINF1, FKBP5, HS3ST4, CPM, RP11-475C16.1, FMO1, CDH20, RXFP2, DSC3, EXTL2P1, RP11-430A19.2, ALDH1A2, TMEM196, CIDEC, CYP4F27P, MMP7, RP11-535I24.2, SLC16A12, VSNL1, SSTR5, NCBP2L, ANGPTL7,
ACKR1, OR10AB1P, AC226119.4, RARRES2P2, CADM3, NEBL, CTXN3, RBM46, SCARA5, RP11-18M17.1, MMP13, CHRDL2, CMTM8, SLPI, FABP4, CASP5, ADRA2A, ANGPT1, TSHR, OR7E87P, KRT223P, AC006335.2, RP11-529I21.2, MTND5P32, FOXO1,
OFD1P2Y, SCUBE2, SLCO6A1, ROR2, PDGFRL, CILP, PPP1R1C, C15orf61, LAMA2, APOC4-APOC2, FMO2, CYP4F62P, RP11-241I20.4, RASL10B, MRPS21P3, GPX3, FMO4, ZNF402P, PAPLN, RAD51AP2, CTD-3107M8.2, MME, CCL13, PDGFD, RP11-483K5.2,
RP11-350D17.3, RPS7P8, CCND3P1, DSC2, RP11-566F5.1, HOXA13, RP11-12M9.3, CILP2, CLEC14A, NEFL, SNX18P27, RP11-153M7.1, ARHGAP6, OR5P4P, TPM3P8, OCA2, FAR2P1, CDIPT, AC008155.2, C11orf86, IMPA2, CORIN, CACNB2, MDGA2, RP11-467L19.8,
TSC22D3, CCDC192, KLF2P1, THBS4, SLC7A10, HOXD11, RP3-514P16.1, RP3-435K13.1, AGTR1, METTL21C, AKR1C8, OPN3, SYN2, CST3, CDKN1C, CSRNP3, KCNE3, KDR, PRAC1, C4B, RP11-810P12.1, TMEM204, AK2P2, HNRNPA1P30, RPS23P2,
DUSP23, PDZD2, SVEP1, LRRTM3, HSPA2, RP11-356C4.6, TAS2R2, SOX13, PCOLCE, SCX, PPIAP25, HMGB1P11, CCDC170, PPARG, KCNK1, CDC42EP5, RP11-293D9.2, STEAP4, SCRG1, ABCB11, PCDHAC2, HOXA11, GPM6B, ADAMTSL2, AKR1C2,
PNMA8B, AC066615.1, CCDC85A, CLEC3B, ATP4B, IL1R2, TBX19, RERG, SEMA3E, HMGN2P15, SPOCK2, TSPAN8, INSL5, DENND10P1, HOXA10, ST13P12, PTGFR, SRPX, HLX, KLF5, GRM4, C6, AC007560.1, GSTO3P, AKR1C3,
IGFBP2, FAM20A, IP6K3, CFL1P6, ART1, STIM1, HR, PCDHGB6, STMN2, FSTL5, MAN2B1, CA8, MXD4, EXOC5P1, TNFRSF6B, TRIL, URB1, MRO, RP11-1H15.1, TNFRSF1A, TMEM240, CHI3L1, RP11-159H20.3, VN1R5, IGF2BP2,
MYPOP, CFHR1, PLD3, FIBIN, KLF15, SULT1E1, TLE6, HOXD10, KLF2P4, AC004692.5, KLRC4-KLRK1, PCDHGA3, THRAP3P1, RP11-368J22.2, ZHX3, RP11-451M19.2, IL20RB, PCBP3, CFH, PTGER2, RPL7AP31, MORF4L1P5, GGT5, GCOM1, MTUS1,
SPON2, FAR2P2, C8orf89, SESN1, COMP, PCDHA2, FKBP4P1, SRPX2, ACSS1, POTEF, SLC8B1, CTD-2313J17.3, PPIAL4D, ACSL1, RP11-130L8.3, AC026248.1, BUD13P1, GPR88, RPL19P13, HCLS1, ZNF467, CTD-3092A11.3, HS6ST1P1, SMARCD2, TSPAN4,
COL9A2, CD99, RP1-37E16.12, GALNTL5, MYZAP, HRH1, SCNN1A, TPT1P5, CTD-2647E9.1, NRP2, CTAG1A, ZBTB16, RP4-791C19.1, POM121L3P, RP4-559A3.7, PTPRD, CTB-50E14.5, KIZ, YPEL3, RPL6P25, MEF2B, OTC, DCAF12L2, U82695.5, CYTL1,
PER1, MMP23A, MAP2K6, RPL5P22, RP13-198D9.4, TLR4, CCDC69, RPL18P13, PILRA, AC005822.1, HOXD9, RP5-1106E3.1, DAP3P1, CRP, CERS6, MAOA, POTEE, RNASEK-C17orf49, RP11-101E3.5, TSPAN5, DEF6, NXPE2P1, SLC43A1, GLT8D2, C2CD4B
